Organism: Mus musculus
Source: Gene Ontology annotations
Aspect: biological process
Evidence codes: IDA direct assay; IMP mutant phenotype; ISO sequence orthology

Genes annotated directly (5):
- Adh5 (alcohol dehydrogenase 5 (class III), chi polypeptide): acts upstream of or within, IMP PMID:14980227
- Nos1 (nitric oxide synthase 1, neuronal): acts upstream of or within, IDA PMID:17293453
- Nos2 (nitric oxide synthase 2, inducible): involved in, IDA PMID:16373578
- S100a8 (S100 calcium binding protein A8 (calgranulin A)): involved in, ISO
- S100a9 (S100 calcium binding protein A9 (calgranulin B)): involved in, IMP PMID:25417112

Further genes annotated to more specific terms (2):
- Gm5849 (predicted gene 5849)
- Gapdh (glyceraldehyde-3-phosphate dehydrogenase)

GO term: peptidyl-cysteine S-nitrosylation
The covalent addition of a nitric oxide (NO) group to the sulphur (S) atom of a cysteine residue in a protein, to form peptidyl-S-nitrosyl-L-cysteine.
Identifier: GO:0018119
Synonyms: protein S-nitrosylation; S-nitrosylation
Parent terms: is a protein nitrosylation
Child terms with annotated genes: peptidyl-cysteine S-trans-nitrosylation (3)
